Therapeutic Target Database, successful target

Drugs by highest clinical status
Approved: TRICLABENDAZOLE (inhibitor)
Phase 3: MANIDIPINE (inhibitor)
Terminated: L-755507 (inhibitor)
Investigative: 1-(3-Methoxy-benzyl)-5-methyl-1H-indole-2,3-dione (inhibitor); 3-amino-5-(furan-2-yl)biphenyl-2,4-dicarbonitrile (inhibitor); VITAMIN K2 (inhibitor); WRR-204 (inhibitor); 2-(trifluoromethyl)benzaldehyde thiosemicarbazone (inhibitor); 1-(1-(3-nitrophenyl)propylidene)thiosemicarbazide (inhibitor); 1-(bis(3-bromophenyl)methylene)thiosemicarbazide (inhibitor); N1,N4-bis(5-chloro-2-methylphenyl)succinamide (inhibitor); 5-(3,4-dichlorophenyl)-1H-pyrazol-3-ol (inhibitor); 5-(4-bromophenyl)-2-furaldehyde thiosemicarbazone (inhibitor); 2-(cycloheptylamino)-2-oxoethyl 2-aminonicotinate (inhibitor); 2-methoxy-1-naphthaldehyde thiosemicarbazone (inhibitor); 1-(3,4-dihydronaphthalen-1-yl)ethanone (inhibitor); 3-chloro-N-(4-(phenyldiazenyl)phenyl)benzamide (inhibitor); 3-(trifluoromethyl)benzaldehyde thiosemicarbazone (inhibitor); 5-Chloro-1-(4-chloro-benzyl)-1H-indole-2,3-dione (inhibitor); 3'-bromopropiophenonethiosemicarbazone (inhibitor); 3,5-dichlorobenzaldehyde thiosemicarbazone (inhibitor); (3Z)-1H-indole-2,3-dione 3-thiosemicarbazone (inhibitor); 3,4-dichlorobenzaldehyde thiosemicarbazone (inhibitor); 3',4'-dichloroacetophenonethiosemicarbazone (inhibitor); GNF-PF-4478 (inhibitor); K-777 (inhibitor); WRR-99 (inhibitor); Benzoyl-Arginine-Alanine-Methyl Ketone (inhibitor); Vinylsulphones (binder); WRR-112 (inhibitor)

Function: The cysteine protease may play an important role in the development and differentiation of the parasites at several stages of their life cycle.
EC number: EC 3.4.22.51
Class: Peptidase
Synonyms: Cruzaine; Major cysteine proteinase
Gene: Trypano CYSP
Target: Trypanosoma Cruzipain (Trypano CYSP)
